GO term: cortical dynamic polarity patch
Species: Candida dubliniensis CD36
Database: Gene Ontology annotations
Description: A region of the cell cortex that contains a higher concentration of growth polarity factors than the surrounding cortex and that changes position over time. An example is found in fission yeast cells during early mating, in which the GTPase Cdc42 dynamically to discrete zones within the cortex prior to shmoo formation.
Identifier: GO:0090726
Synonyms: dynamic polarity patch at the cell cortex
Parent terms: is a cellular anatomical structure; part of cell cortex
Aspect: cellular component
Evidence codes: IEA electronic annotation

Genes annotated directly: located in, IEA (9):
- SEC6 (SNARE-binding exocyst subunit)
- HST6 (ATP-binding cassette alpha-factor transporter)
- BEM1 (phosphatidylinositol-3-phosphate-binding protein)
- YPT31 (Rab family GTPase)
- MYO2 (myosin 2)
- RAS1 (Ras family GTPase)
- CDC24 (Rho family guanine nucleotide exchange factor)
- RGA2 (Rga2p)
- CDC42 (Rho family GTPase)
